Disease: semantic dementia
Species: Homo sapiens
Database: Rat Genome Database disease ontology annotations
Description: A primary progressive aphasia that is characterized by the progressive, amodal and profound loss of semantic knowledge and behavioral abnormalities, attributable to the degeneration of the anterior temporal lobes.
Identifier: DOID:0081391
Synonyms: semantic variant of primary progressive aphasia; semantic variant PPA
Parent terms: is a primary progressive aphasia
Evidence codes: IAGP association of genotype and phenotype

Genes annotated directly (2):
- GRN (granulin precursor): IAGP from ClinVar PMID:16199547
- MAPT (microtubule associated protein tau): IAGP from ClinVar PMID:25741868
